Organism: Mus musculus
Source: miEAA, GO Annotations indirect mature

microRNAs (3):
- mmu-miR-324-3p
- mmu-miR-758-3p
- mmu-miR-362-5p

microRNA set: polyubiquitinated misfolded protein transport (GO:0070845)
